Organism: Xenopus tropicalis
Source: Gene Ontology annotations
Aspect: biological process
Evidence codes: IBA biological aspect of ancestor; IEA electronic annotation; ISS sequence or structural similarity

Genes annotated directly (5):
- irak1 (interleukin 1 receptor associated kinase 1): acts upstream of or within, IEA
- cxcr4 (C-X-C motif chemokine receptor 4): acts upstream of or within, ISS
- foxh1 (forkhead box H1): acts upstream of or within, ISS
- ccr2 (chemokine (C-C motif) receptor 2): acts upstream of or within, IEA
- ripk1 (receptor interacting serine/threonine kinase 1): acts upstream of or within, IEA

Genes annotated directly: involved in, IBA (7):
ifit5, LOC100486954, LOC101735168, LOC100487106, LOC100486481, ifit5 (provisional), ifit1b

Further genes annotated to more specific terms (102):
il16 il22ra1 commd7 socs3 flt3 ifngr2.2 socs5 LOC100493914 il17re socs2 ifngr2 stat3 sh2b3 il15ra usp10 traf3 socs3l clcf1 LOC108647342 csf1r ifnlr1 f3 il10ra sbno2 jagn1
socs1 il17rd lifr il20rb il1b il17ra il17rc LOC101732940 gpr35 stat2 traf1 il13ra2 LOC105948365 eda2r jak1 il2rg lepr tyk2 nsmaf il11ra socs4 il6 kit lep adipor2
ifnar1 il17rel il6st stat5b csf2rb cd4 LOC105946938 traf5 stat1 foxc1 cntf stat4 LOC105947414 tnfrsf19 epor epo ifnar2 jak2 adipor1 il1rap il20ra stat6 LOC101733452 prlr crlf1
il7r traf3ip3 dapk1 chuk il10rb jak3 il12b il18rap wbp1l il2rb csf3r il10 mpl zfp36l2 ikbkb cxcl12 il4r cntfr tnfrsf11a osmr edar csf3 hax1 cish il21r
stat3.2 traf2

GO term: cellular response to cytokine stimulus
Any process that results in a change in state or activity of a cell (in terms of movement, secretion, enzyme production, gene expression, etc.) as a result of a cytokine stimulus.
Identifier: GO:0071345
Parent terms: is a response to cytokine
Child terms with annotated genes: cytokine-mediated signaling pathway (98); cellular response to erythropoietin (2); cellular response to stem cell factor stimulus (1); cellular response to type II interferon (3); cellular response to interleukin-1 (1); cellular response to interleukin-12 (2); cellular response to interleukin-15 (2); cellular response to interleukin-18 (1); cellular response to interleukin-2 (1); cellular response to interleukin-4 (3); cellular response to interleukin-6 (2); cellular response to tumor necrosis factor (9); cellular response to type I interferon (3); cellular response to granulocyte macrophage colony-stimulating factor stimulus (1); cellular response to interleukin-17 (7); cellular response to interleukin-7 (2); cellular response to chemokine (6)
